Disease: combined cellular and humoral immune defects with granulomas
Species: Rattus norvegicus
Database: Alliance of Genome Resources disease annotations
Description: A combined immunodeficiency characterized by combined cellular and humoral deficiencies and multiple granulomas that has material basis in homozyous or compound heterozygous mutation in the RAG1 gene or the RAG2 gene on chromosome 11p12.
Identifier: DOID:0112253
Synonyms: CCHIDG; CID due to RAG 1/2 deficiency; combined immunodeficiency due to RAG 1/2 deficiency; combined immunodeficiency with granulomatosis; COMBINED IMMUNODEFICIENCY WITH SKIN GRANULOMAS
Parent terms: is a autosomal recessive disease; is a combined immunodeficiency; is a chronic granulomatous disease
Evidence codes: IEA electronic annotation

Associated genes (2):
- Rag2 (recombination activating 2): implicated via orthology, IEA based on RAG2 (Hsa)
- Rag1 (recombination activating 1): implicated via orthology, IEA based on RAG1 (Hsa)
